Organism: Macaca mulatta
Source: Gene Ontology annotations
Aspect: molecular function
Evidence codes: IEA electronic annotation

Genes annotated directly (1):
- CFTR (CF transmembrane conductance regulator): enables, IEA

GO term: Sec61 translocon complex binding
Binding to a Sec61 translocon complex.
Identifier: GO:0106138
Parent terms: is a protein-containing complex binding
